Organism: Homo sapiens
Source: Enrichr library PFOCR Pathways 2023
Set type: genes read from a pathway figure of a published paper
Resource: https://pfocr.wikipathways.org/

Genes (9):
- PTEN (phosphatase and tensin homolog)
- DEPTOR (DEP domain containing MTOR interacting protein)
- TSC1 (TSC complex subunit 1)
- TSC2 (TSC complex subunit 2)
- PDGFRA (platelet derived growth factor receptor alpha)
- PDK1 (pyruvate dehydrogenase kinase 1)
- MTOR (mechanistic target of rapamycin kinase)
- MLST8 (MTOR associated protein MLST8)
- IRS1 (insulin receptor substrate 1)

Gene set: PMC5589626 F7
Study: PMC5589626
